negative regulation of CD8-positive, alpha-beta T cell differentiation
Mus musculus, Gene Ontology annotations

Any process that stops, prevents, or reduces the rate of CD8-positive, alpha-beta T cell differentiation.

Identifier: GO:0043377
Synonyms: down regulation of CD8-positive, alpha-beta T cell differentiation; down-regulation of CD8-positive, alpha-beta T cell differentiation; downregulation of CD8-positive, alpha-beta T cell differentiation; negative regulation of CD8-positive T lymphocyte differentiation; negative regulation of CD8-positive T-cell differentiation; negative regulation of CD8-positive T-lymphocyte differentiation
Parent terms: is a regulation of CD8-positive, alpha-beta T cell differentiation; is a negative regulation of alpha-beta T cell differentiation; is a negative regulation of CD8-positive, alpha-beta T cell activation
Regulates: negatively regulates CD8-positive, alpha-beta T cell differentiation
Aspect: biological process
Evidence codes: IMP mutant phenotype

Genes annotated directly (3):
- Slc4a2 (solute carrier family 4 (anion exchanger), member 2): involved in, IMP PMID:24515893
- Socs1 (suppressor of cytokine signaling 1): involved in, IMP PMID:24880459
- Zbtb7b (zinc finger and BTB domain containing 7B): involved in, IMP PMID:22730529; IMP PMID:24880459
